Organism: Homo sapiens
Source: Probes & Drugs

Targets (4):
- ATAD2 (ATPase family AAA domain containing 2): cellular pActivity 4.4
- BRD4 (bromodomain containing 4): biochemical pActivity 4.4
- FTL (ferritin light chain): biochemical pActivity 4.9
- RORC (RAR related orphan receptor C): biochemical pActivity 4.8

Compound: PD243185
